GO term: brain segmentation
Species: Rattus norvegicus
Database: Gene Ontology annotations
Description: Division of the brain into a series of semi-repetitive parts or segments.
Identifier: GO:0035284
Parent terms: is a segmentation; part of brain development; part of central nervous system segmentation
Aspect: biological process
Evidence codes: ISO sequence orthology

Genes annotated directly (3):
- Hoxa2 (homeobox A2): acts upstream of or within, ISO
- Egr2 (early growth response 2): acts upstream of or within, ISO
- Mafb (MAF bZIP transcription factor B): acts upstream of or within, ISO
